PRKG1 (protein kinase cGMP-dependent 1)
Homo sapiens, PTMsigDB

Category: kinase substrate sites from in vitro kinase-to-phosphosite screens

Substrates and sites (78):
- AJUBA (ajuba LIM protein): T265
- ALDOC (aldolase, fructose-bisphosphate C): S45
- ALKBH5 (alkB homolog 5, RNA demethylase): S350
- ANKRD2 (ankyrin repeat domain 2): T320
- ANXA4 (annexin A4): S125
- BAZ1A (bromodomain adjacent to zinc finger domain 1A): S1363
- CHAF1B (chromatin assembly factor 1 subunit B): S410
- CHERP (calcium homeostasis endoplasmic reticulum protein): S815
- CHLSN (cholesin): S97
- COBL (cordon-bleu WH2 repeat protein): S988
- COLGALT1 (collagen beta(1-O)galactosyltransferase 1): S607
- COPE (coat protein complex I subunit epsilon): S99
- DDX17 (DEAD-box helicase 17): S492
- DHX9 (DExH-box helicase 9): S449
- DIDO1 (death inducer-obliterator 1): S1456
- DUS3L (dihydrouridine synthase 3 like): T240
- EIF3H (eukaryotic translation initiation factor 3 subunit H): S290
- FASN (fatty acid synthase): S1997
- FNBP1 (formin binding protein 1): S431
- G3BP1 (G3BP stress granule assembly factor 1): S231
- GTF2F1 (general transcription factor IIF subunit 1): T389
- GYS1 (glycogen synthase 1): S646
- HDGF (heparin binding growth factor): S107
- HNRNPU (heterogeneous nuclear ribonucleoprotein U): S252
- HNRNPUL1 (heterogeneous nuclear ribonucleoprotein U like 1): S151
- INPPL1 (inositol polyphosphate phosphatase like 1): S1176
- JPT1 (Jupiter microtubule associated homolog 1): S42
- KHDRBS1 (KH RNA binding domain containing, signal transduction associated 1): S29
- KLC1 (kinesin light chain 1): S524
- KLC2 (kinesin light chain 2): S351
- LASP1 (LIM and SH3 protein 1): S61
- MACF1 (microtubule actin crosslinking factor 1): S5880
- MAP3K2 (mitogen-activated protein kinase kinase kinase 2): S164
- MAP3K7 (mitogen-activated protein kinase kinase kinase 7): S412
- MARK3 (microtubule affinity regulating kinase 3): S42
- MCM2 (minichromosome maintenance complex component 2): S229
- MCM5 (minichromosome maintenance complex component 5): S605
- MORC2 (MORC family CW-type zinc finger 2): S677
- NAP1L4 (nucleosome assembly protein 1 like 4): S125
- NCBP2 (nuclear cap binding protein subunit 2): S11
- NCK1 (NCK adaptor protein 1): S85
- NDRG3 (NDRG family member 3): S245; T243
- NEK9 (NIMA related kinase 9): S332
- NHSL3 (NHS like 3): S161; T162
- NOP58 (NOP58 ribonucleoprotein): T438
- OFD1 (OFD1 centriole and centriolar satellite protein): S859
- P62805: S48
- PAWR (pro-apoptotic WT1 regulator): S162; T163
- PDCD4 (programmed cell death 4): S76
- PFAS (phosphoribosylformylglycinamidine synthase): T216
- PIKFYVE (phosphoinositide kinase, FYVE-type zinc finger containing): S307
- PLEKHG1 (pleckstrin homology and RhoGEF domain containing G1): S610
- PRKG1 (protein kinase cGMP-dependent 1): S273
- PRRC2A (proline rich coiled-coil 2A): S456
- PRRC2B (proline rich coiled-coil 2B): S1132
- PRRC2C (proline rich coiled-coil 2C): T1244
- RALGAPA1 (Ral GTPase activating protein catalytic subunit alpha 1): T1049
- RBM14 (RNA binding motif protein 14): S618
- RECQL4 (RecQ like helicase 4): S27
- RPL13 (ribosomal protein L13): S106
- RPL19 (ribosomal protein L19): S13
- SACK1G (scaffolding CK1 anchoring protein G): S362
- SERBP1 (SERPINE1 mRNA binding protein 1): S202; S391
- SGPP1 (sphingosine-1-phosphate phosphatase 1): T114
- SNX6 (sorting nexin 6): S316
- SQSTM1 (sequestosome 1): S24; S28
- SRRM2 (serine/arginine repetitive matrix 2): S1648; S351; S2398
- SRSF10 (serine and arginine rich splicing factor 10): S133
- SUPT5H (SPT5 homolog, DSIF elongation factor subunit): T802
- SUPT6H (SPT6 homolog, histone chaperone and transcription elongation factor): S267
- TRAFD1 (TRAF-type zinc finger domain containing 1): S327
- UBE2J1 (ubiquitin conjugating enzyme E2 J1): S266
- UTP3 (UTP3 small subunit processome component): S150
- VGLL4 (vestigial like family member 4): S28
- ZC3H13 (zinc finger CCCH-type containing 13): S238
- ZC3H18 (zinc finger CCCH-type containing 18): T611
- ZC3HAV1 (zinc finger CCCH-type containing, antiviral 1): S284
- ZRANB2 (zinc finger RANBP2-type containing 2): S307; S310
